# PMC9314400-41467 2022 31950 MOESM8 ESM.xlsx-PC non-DM DEGs-Unnamed 0 DMPK

Organism: Homo sapiens
Source: Enrichr library Rummagene kinases
Set type: gene sets mined from supplementary tables of open-access papers
Resource: https://rummagene.com/

Genes (511):
A2M, ABTB1, ACTB, ACTG1, ACTN4, ADAMTS1, ADAMTS4, ADAMTS5, AGT, AHNAK, AKAP13, AKIRIN1, ALDH2, ALDOA, ALKAL2, ANGPT4, ANGPTL4, ANXA1, ANXA2, ANXA2P2, AP2M1, APOC1, APOD, APOE, APOLD1,
APRT, ARHGAP29, ARHGAP6, ARHGDIB, ARID5B, ARPC5, ASAH1, ATF2, ATF3, ATP5F1B, ATP5F1E, ATP5F1EP2, ATP5MC1, ATP5MC2, ATP5MJ, ATRX, B2M, B3GNT2, BAZ2B, BCAM, BCL6, BDP1, BEX4, BMP2, BMP5,
BST2, BTG2, BZW1, C1QBP, C1QTNF1, CALD1, CAMK2N1, CASQ2, CAT, CAV1, CAV2, CAVIN3, CBFA2T3, CCDC3, CCDC71L, CCL2, CCL8, CCN1, CCN2, CCND1, CCND2, CCNG2, CCZ1, CCZ1B, CD151,
CD44, CD63, CD74, CD81, CDC42EP4, CDKN1A, CEBPB, CEBPD, CEBPZ, CEP126, CEP57, CFH, CHD9, CHST2, CIRSR, CLIC4, CLSTN2, COL18A1, COL1A1, COL3A1, COL4A1, COX4I2, COX6A1, COXFA4L2, CPE,
CPM, CRELD1, CRISPLD2, CRYAB, CSGALNACT1, CSNK1A1, CSRNP1, CSRP2, CST3, CTDSP1, CYP1B1, DAAM1, DARS1, DCN, DDIT3, DDIT4, DDX21, DEPP1, DES, DGKZ, DIPK1C, DLC1, DNAJA1, DNAJB4, DSTN,
ECRG4, EEA1, EEF1B2, EEF1D, EFHD1, EGFLAM, EGR1, EIF1B, EIF2AK2, EIF3D, EMP1, EMX2, ENDOD1, ENTPD2, EPHX1, EPS8, EPS8L1, ESAM, EZR, FABP4, FBXO32, FDFT1, FHL5, FILIP1, FILIP1L,
FKBP5, FNDC3B, FOSL2, FOXC1, FOXO3, FRMD3, FRZB, FXYD6, FXYD6P3, GADD45A, GADD45G, GATAD1, GCC2, GDI1, GJA4, GJC1, GLUL, GNAI2, GOLGB1, GPER1, GPM6B, GPRC5C, GPX3, GREM2, GSN,
H1-10, H3-3A, H3-5, HBA1, HBA2, HBB, HBD, HBP1, HEXIM1, HGF, HIF1A, HIGD1B, HLA-DRA, HMCN2, HMGN2, HMOX2, HNRNPA0, HNRNPC, HNRNPCL1, HNRNPCL2, HNRNPCL4, HNRNPDL, ID2, ID3, IER2,
IER5L, IFIT2, IGF1, IGFBP2, IGFBP3, IGFBP5, IGFBP7, IGSF21, ISYNA1, ITIH5, ITM2B, JADE1, JAG1, JMJD1C, JUN, JUNB, JUND, KANSL1L, KLF2, KLF6, KLF9, KLHL23, LDB3, LGALS3, LHFPL6,
LIFR, LMO3, LMOD1, LPL, LSP1, LTBP4, LUM, MAFB, MAFF, MARCKS, MCM7, MDK, MEF2C, MFGE8, MGLL, MIER1, MINDY2, MLH3, MOCS1, MORF4L1, MT-ATP6, MT-CO1, MT-CO2, MT-CO3, MT-CYB,
MT-ND1, MT-ND2, MT-ND3, MT-ND4, MT-ND4L, MT-ND5, MT1X, MT2A, MTHFD2, MTREX, MXI1, MYL9, MYLK, MYO1B, MYOC, MYOF, NACA, NAMPT, NCK2, NCOA7, NDRG2, NDUFB1, NET1, NEXN, NFE2L2,
NFIL3, NFKBIA, NHERF2, NHP2, NIN, NKAPD1, NLRP1, NME4, NNMT, NOP53, NPNT, NR2F2, NR4A1, NREP, NSD3, NUDT4, OAF, OAT, OSR2, OTUB1, PABPC1, PABPC3, PALLD, PBXIP1, PCM1,
PDGFRB, PDK4, PDLIM5, PER1, PFDN5, PGF, PGM5, PHLDA1, PI15, PIGP, PIP5K1B, PKIG, PLA2G2A, PLA2G5, PLCE1, PLCL1, PLN, PLPP3, PLXDC1, PMEPA1, PMP22, PNRC1, PPDPF, PPP1CC, PPP1R12A,
PPP1R12B, PPP1R14A, PPP1R14B, PRKAR1A, PRPH, PSAP, PTEN, PTGDS, PTGER3, PTN, PTP4A3, PUM3, RAB31, RARRES2, RASD1, RASD2, RASL11A, RASL12, RBBP6, RBM3, RERG, RERGL, RGCC, RGS16, RGS3,
RGS5, RHOB, RHOBTB3, RHOQ, RIF1, RND3, RNPC3, ROCK1, RPL10A, RPL11, RPL12, RPL13, RPL14, RPL15, RPL18, RPL18A, RPL19, RPL21, RPL22, RPL23A, RPL26, RPL26L1, RPL27, RPL27A, RPL3,
RPL30, RPL32, RPL34, RPL35A, RPL36, RPL36A, RPL36AL, RPL37, RPL37A, RPL37AP8, RPL39, RPL5, RPL7A, RPL9, RPLP0, RPLP0P6, RPLP1, RPS10, RPS11, RPS12, RPS13, RPS14, RPS15A, RPS16, RPS18,
RPS19, RPS21, RPS23, RPS24, RPS26, RPS26P11, RPS27, RPS27A, RPS29, RPS3A, RPS4X, RPS6, RPS9, RPSA, RPSA2, S100A10, S100A11, S100A13, S100A6, S1PR3, SARAF, SAV1, SCN1B, SEC11A, SELENBP1,
SERINC1, SERPINF1, SERPINI1, SERTAD1, SESN1, SH3GLB1, SIRAL2, SLC12A2, SLC38A2, SLC40A1, SLC7A2, SLITRK4, SMCHD1, SMIM14, SMIM3, SMOC1, SMTN, SNAI2, SOCS3, SOD2, SORBS2, SOX4, SP3, SPARC, SPARCL1,
SPATS2L, SPON2, SPPL2A, SPRY2, SPRYD3, SRSF7, SSR3, SSTR2, ST6GALNAC6, STOM, SULF2, TBX2, TCF15, TCF4, TECR, TENT5A, TFPI, TGFBI, TIMP2, TIMP3, TIPARP, TJP1, TLE1, TM4SF1, TMEM100,
TMEM176A, TMEM176B, TMEM38B, TMSB10, TOMM7, TOPORS, TPD52L1, TPM1, TPT1, TPT1P8, TSC22D1, TSC22D3, TSPAN3, TTYH1, TUBA1A, TUBA1C, TUT4, TXNIP, UACA, UBA2, UBALD2, UBE2D3, UBE2H, UBE2M, USP47,
VAMP2, VCL, VMP1, VWF, WNT6, YPEL3, ZBED6, ZBTB16, ZFAND5, ZFP36, ZFP36L1

Study: PMC9314400
